Congenital analbuminemia ORPHA:86816
Homo sapiens, Enrichr library Orphanet Augmented 2021

Set type: genes associated with a disease
Resource: http://www.orphadata.org/

Genes (101):
INHBC SERPINA11 PON1 HPN BAAT PLA2G12B VTN FGG SLCO1B1 NAT8 CRYAA CYP2C8 SMLR1 ITIH3 ORM2 F2 C3P1 CPN1 FGA PRODH2 ITIH2 KNG1 SERPINA5 F7 SERPINC1
F11 HPR F9 UROC1 CPB2 FGL1 APOC3 HABP2 NR0B2 AKR1C4 TM4SF5 HAO2 AFP UGT2B4 PAH C8B UGT2B10 RBP4 CFHR5 OIT3 SLC22A10 HPX APOH ABCG8 TF
SLC17A2 MAT1A UGT2B27P AHSG FETUB NPC1L1 DAO SERPINA6 AGXT2 MBL2 ORM1 ALDOB APOA5 MTTP FGB F13B ALB APOB APCS AGXT CRP IGFBP1 SLC17A1 KARS1P2 OTC
APOA1 BHMT NR1H4 C6 C8A ANGPTL3 ACOT12 FABP1 HAO1 UGT2A3 SLC25A47 FTCD AFM SERPINA7 SERPINA4 TTR GC CFHR2 SLC22A7 ITIH1 SAA4 AMBP A1CF SLC2A2 PROC
APOA2
